Organism: Sus scrofa
Source: Gene Ontology annotations
Aspect: biological process
Evidence codes: IEA electronic annotation

Genes annotated directly (1):
- XCL1 (chemokine (C motif) ligand 1): involved in, IEA

GO term: positive regulation of immunoglobulin production in mucosal tissue
Any process that activates or increases the frequency, rate or extent of immunoglobulin production in mucosal tissue.
Identifier: GO:2000558
Synonyms: positive regulation of antibody production in mucosal tissue
Parent terms: is a positive regulation of immunoglobulin production; is a positive regulation of immunoglobulin mediated immune response; is a regulation of immunoglobulin production in mucosal tissue
Regulates: positively regulates immunoglobulin production in mucosal tissue
